# tRNA processing (GO:0008033)

Organism: Danio rerio
Source: FishEnrichr library GO Biological Process 2018
Set type: genes annotated to a Gene Ontology biological process

Genes (20):
aars1, aars2, adat2, clp1, mettl1, pop1, pop7, ptcd1, rpp21, rpp30, rtcb, rtraf, si:dkeyp-33b5, thg1l, thumpd1, trit1, trnt1, trub1, tslig1, wdr4
